Organism: Saccharomyces cerevisiae S288C
Source: Gene Ontology annotations
Aspect: molecular function
Evidence codes: IDA direct assay; IEA electronic annotation; IMP mutant phenotype; NAS non-traceable author statement

Genes annotated directly (2):
- AOS1 (E1 ubiquitin-activating protein AOS1): contributes to, IDA (has input SMT3) PMID:9312010
- UBA2 (E1 ubiquitin-activating protein UBA2): contributes to, IDA (has input SMT3) PMID:9312010; IMP (has input SMT3) PMID:9312010 | enables, IEA

Complexes and other annotated entities (1):
- SUMO activating enzyme complex: enables, NAS PMID:20164921

GO term: SUMO activating enzyme activity
Catalysis of the activation of the proteolytically processed small ubiquitin-related modifier SUMO, through the formation of an ATP-dependent high-energy thiolester bond.
Identifier: GO:0019948
Synonyms: SMT3 activating enzyme; SUMO E1 activator enzyme
Parent terms: is a ubiquitin-like modifier activating enzyme activity
